Organism: Homo sapiens
Source: DSigDB
Evidence: approved drug, PubChem bioassay activity

Targets (2):
- PTGS1 (prostaglandin-endoperoxide synthase 1)
- PTGS2 (prostaglandin-endoperoxide synthase 2)

Compound: Nepafenac
